# regulation of MyD88-dependent toll-like receptor signaling pathway

Organism: Gallus gallus
Source: Gene Ontology annotations
Aspect: biological process
Evidence codes: IEA electronic annotation

Any process that modulates the frequency, rate, or extent of MyD88-dependent toll-like receptor signaling pathway.

Genes annotated directly (1):
- IRF1 (interferon regulatory factor 1): involved in, IEA

Further genes annotated to more specific terms (2):
SMAD6, SMURF2

Identifier: GO:0034124
Synonyms: regulation ofMyD88-dependent TLR signaling pathway; regulation ofMyD88-dependent toll-like receptor signalling pathway
Parent terms: is a regulation of toll-like receptor signaling pathway
Regulates: regulates MyD88-dependent toll-like receptor signaling pathway
Child terms with annotated genes: negative regulation of MyD88-dependent toll-like receptor signaling pathway (2)
